Set: PMC2585009__F7
Species: Homo sapiens
Database: Harmonizome dataset PFOCR Pathway Figure Associations 2024
Description: HIV-1 Activates Macrophages Independent of Toll-Like Receptors (Pathway Figure Optical Character Recognition, )
Study: PMC2585009
Link: https://pfocr.wikipathways.org/figures/PMC2585009__F7.html
Set type: pathway
Association: protein-pathway associations extracted from figures in published literature
Measurement: association by literature curation

Genes (15):
- TLR3 (toll like receptor 3)
- TRAF6 (TNF receptor associated factor 6)
- TIRAP (TIR domain containing adaptor protein)
- IRAK4 (interleukin 1 receptor associated kinase 4)
- TNF (tumor necrosis factor)
- TAB1 (TGF-beta activated kinase 1 (MAP3K7) binding protein 1)
- TLR4 (toll like receptor 4)
- IRAK1 (interleukin 1 receptor associated kinase 1)
- IRF3 (interferon regulatory factor 3)
- MAL (mal, T cell differentiation protein (MAL blood group))
- TBK1 (TANK binding kinase 1)
- MYD88 (MYD88 innate immune signal transduction adaptor)
- TAB2 (TGF-beta activated kinase 1 (MAP3K7) binding protein 2)
- TICAM1 (TIR domain containing adaptor molecule 1)
- TANK (TRAF family member associated NFKB activator)
